Organism: Homo sapiens
Source: Harmonizome dataset DisGeNET Gene-Disease Associations
Set type: disease
Association: gene-disease associations curated from genetic association studies
Measurement: genetic association by data aggregation from genome-wide association and other genetic association studies

Genes (69):
RAB5B, ANKRD30A, ELMO1, PSMD5, FUT2, PLXNC1, CPT1C, BACH2, CAMK4, ERAP2, RASGRP1, TNFSF15, ANKRD55, CCDC88B, SMAD3, DAG1, INS-IGF2, STAT4, LPP, ATG16L1, PTPN2, KCNH7, LRRK2, FLT3, ARID5B,
SPATA13, VAV3, NEURL4, TYK2, SUOX, SLC22A5, ADGRL2, ARHGAP31, FNBP1, TG, CD226, C1orf141, NTRK1, ZMIZ1, TNFRSF11B, CARD9, MB21D2, LURAP1L, ATXN2L, IL2RA, IRF5, GPR35, RMI2, TMEM131, IL23R,
TPO, ALDH2, SH2B3, C1QTNF6, CRB1, UBASH3A, ZAP70, UBE2L3, FAP, PUS10, NKD1, PLEKHA1, SH2D2A, RAB5C, PTPN22, C12orf42, JAK1, CCN4, ADCY7

Gene set: Autoimmune Disease, Multisystem, Infantile-Onset, 2
Link: https://www.disgenet.org/browser/0/1/0/C4310768
